Disease: toxoplasmosis
Species: Homo sapiens
Database: Alliance of Genome Resources disease annotations
Description: A coccidiosis that has material basis in protozoan Toxoplasma gondii. The parasite effects most genera of warm-blooded animals, including humans, but the primary host is the felid (cat) family. Animals are infected by eating infected meat, by ingestion of feces of a cat that has itself recently been infected, or transmission_by mother to fetus. The symptoms include bilateral, nontender cervical or axillary lymphadenopathy, fever, malaise, myalgia, hepatosplenomegaly, anemia and leukopenia.
Identifier: DOID:9965
Synonyms: disseminated toxoplasmosis; Toxoplasma gondii infection; Toxoplasma gondii infections; toxoplasmoses
Parent terms: is a coccidiosis
Child terms with annotated genes: congenital toxoplasmosis (1)
Evidence codes: IAGP association of genotype and phenotype; IEA electronic annotation; IEP expression pattern; IMP mutant phenotype

Associated genes (6):
- BAX (BCL2 associated X, apoptosis regulator): marker via orthology, IEA based on Bax (Rno)
- CCL5 (C-C motif chemokine ligand 5): marker via orthology, IEA based on Ccl5 (Rno)
- IL17A (interleukin 17A): marker, IEP PMID:22927448
- KIR3DS1 (killer cell immunoglobulin like receptor, three Ig domains and short cytoplasmic tail 1): implicated, IAGP PMID:27827450
- NFKBIA (NFKB inhibitor alpha): implicated, IMP PMID:12626571
- NOD2 (nucleotide binding oligomerization domain containing 2): implicated, IAGP PMID:23100559

Further genes annotated to more specific terms (1):
HLA-DQA1
